Gene set: HP_PARTIAL_AGENESIS_OF_THE_CORPUS_CALLOSUM
Species: Homo sapiens
Database: MSigDB 2026.2.Hs, Human Phenotype Ontology
Description: Partial agenesis of the corpus callosum. A partial failure of the development of the corpus callosum. [https://orcid.org/0000-0002-0736-9199]
Exact source: HP:0001338

Members (68):
AARS1 ACBD6 AMER1 ARID1B BORCS5 C2CD3 CARS1 CDC40 CDK5RAP2 CENPE CLCN3 CRNKL1 CRPPA DBR1 DDX3X DHCR24 DHCR7 ERCC2 ERCC3 FRA10AC1 FRMD4A GLI2 GPSM2 GTF2E2 GTF2H5
GTPBP2 HECTD4 KAT5 KATNB1 KDM5B KIDINS220 L1CAM LONP1 LRP2 LRPPRC LRRC32 MAN2C1 MDH1 MED12 MPLKIP MRPS25 NSD1 OTX2 PDHA1 PDHX PEX1 PLCH1 PLK4 PTCH1 RNF113A
RNU4ATAC RNU5B-1 ROBO1 SLC25A19 SRPK3 SUPT16H TARS1 TBC1D32 TBCK TCF12 TMEM260 TNR TRAPPC12 TUBA1A TUBB TUBB2B TUBB3 WDR4
